GO term: histone H3 acetyltransferase activity
Species: Canis lupus familiaris
Database: Gene Ontology annotations
Description: Catalysis of the reaction: acetyl-CoA + histone H3 = CoA + acetyl-histone H3.
Identifier: GO:0010484
Synonyms: H3 histone acetylase activity; H3 histone acetyltransferase activity
Parent terms: is a histone acetyltransferase activity
Child terms with annotated genes: histone H3K14 acetyltransferase activity (5); histone H3K9 acetyltransferase activity (2); histone H3K18 acetyltransferase activity (2); histone H3K23 acetyltransferase activity (1); histone H3K4 acetyltransferase activity (1); histone H3K27 acetyltransferase activity (2); histone H3K122 acetyltransferase activity (1)
Aspect: molecular function
Evidence codes: IBA biological aspect of ancestor; IEA electronic annotation

Genes annotated directly: enables, IBA; IEA (4):
- A0A8I3PPJ5
- KAT2A (lysine acetyltransferase 2A)
- KAT6A (lysine acetyltransferase 6A)
- KAT6B (lysine acetyltransferase 6B)

Genes annotated directly: enables, IEA (4):
- MCM3AP (minichromosome maintenance complex component 3 associated protein)
- KAT2B (lysine acetyltransferase 2B)
- KAT7 (lysine acetyltransferase 7)
- EP300 (E1A binding protein p300)

Further genes annotated to more specific terms (3):
- BRPF3 (bromodomain and PHD finger containing 3)
- CREBBP (CREB binding protein)
- GTF3C4 (general transcription factor IIIC subunit 4)
